Organism: Danio rerio
Source: FishEnrichr library GO Biological Process GeneRIF
Set type: genes linked to the term through PubMed papers that mention both

Genes (15):
- notch3 (notch receptor 3)
- ncor1 (nuclear receptor corepressor 1)
- vegfaa (vascular endothelial growth factor Aa)
- kdm1a (lysine demethylase 1a)
- gpr183a (G protein-coupled receptor 183a)
- smoc2 (SPARC related modular calcium binding 2)
- aggf1 (angiogenic factor with G-patch and FHA domains 1)
- notch1a (notch receptor 1a)
- hoxd4a (homeobox D4a)
- ncor2 (nuclear receptor corepressor 2)
- notch1b (notch receptor 1b)
- etsrp (ETS1-related protein)
- wnt16 (wingless-type MMTV integration site family, member 16)
- hoxb4a (homeobox B4a)
- rspo1 (R-spondin 1)

Gene list: hemangioblast cell differentiation (GO:0060217)
